Set: PMC2896697-425939.f1.xls-DOWN-hsa-mir-452
Species: Homo sapiens
Database: Enrichr library Rummagene signatures
Study: PMC2896697
Set type: gene sets mined from supplementary tables of open-access papers
Resource: https://rummagene.com/

Labelled down (203):
GLCCI1, TENT4B, HIPK2, PTPRJ, QKI, ARID2, CRKL, MMGT1, AGFG1, MAPRE1, LIN7C, BMI1, ARMC10, CELF2, NAV3, VTI1A, FRMPD4, SPRYD7, REXO1, WNK1, NREP, SERTAD2, PHF21A, E2F3, TCF4,
PISD, MLEC, PALM2AKAP2, CAMK2G, ANAPC4, CANX, KIT, FBXW2, EPS8, COPS2, FBXO11, PKN2, HDAC4, SYPL2, IGF2BP2, TMEM147, RNF169, UBA6, HAPSTR1, ADD3, FILIP1L, CYTH3, GRIN3A, RPS6KA3, MAFB,
IRS2, DSTN, ZNF532, ZBTB38, ARL1, SNX18, NFAT5, TPRG1, VEGFA, CYBRD1, TTLL2, TIMP2, HOXC13, ZNF592, MAP4K4, XYLT1, AMOTL2, ZIC4, EVI5, RNF139, TMEM229B, TLK1, COMMD3-BMI1, TRIM52, ANKRD27,
CHD2, ELAVL2, IGF1, ZNF148, TEAD1, THRB, ANKRD28, ST8SIA2, CDKN1B, PLPP6, DR1, ERBB4, EPB41L1, ERC2, MIER1, OAZ2, ROBO2, BDNF, WNT4, ZNF518A, LAMC1, BZW1, TENT5C, SMURF1, COLEC12,
RAI1, IREB2, ST3GAL2, SERINC1, MB21D2, EMC8, HMGB3, CCNT2, WDR37, RELN, STAC, RABEP1, COL23A1, CASD1, FRMD4A, GOSR2, SUPT6H, RAD23B, XKR6, CSMD1, RPA1, SIRAL2, FLRT2, ANKS1B, CNP,
MXD1, STC1, KCNC1, ESRRG, GPR6, ASAH1, MTF2, ANK2, NCOA7, BASP1, DACT1, KCTD15, ADAMTS5, CRTAP, IMMP2L, RGMB, DAG1, FAM8A1, UBE3A, NCS1, SUMO3, ZYG11B, RCOR1, MEF2C, PPP1R12B,
CEP350, PDE4D, RBFOX3, PACS2, SHANK2, RAB11A, MAB21L2, DYRK2, BICD2, CNPPD1, MYT1L, PURA, SEC23A, NAP1L5, DYRK1A, CNTD1, ADRA2A, TIMP3, INTS15, CERS6, KDM7A, MIPOL1, GRM3, DHX40, AFF1,
TMEM255A, PDLIM5, KCNIP1, TMCC1, PRDM16, TFAP2B, PPP1R10, INTS8, PRP4K, SYVN1, FIGN, RANBP9, SLC7A11, TMBIM6, RNF145, GOLGA3, SLC23A2, SPTLC2, IGF1R, ABCB10, NEUROD6, DAAM1, EEF1AKMT2, CDK17, MSRB3,
CNTN3, SKP1, RAPGEF1
